abnormal tectorial membrane morphology
Mus musculus, Mouse Genome Informatics, Mammalian Phenotype annotations of single-gene genotypes

any structural anomaly of the overlaying membrane of cochlear duct, an extracellular matrix of the inner ear that contacts the stereocilia bundles of specialized sensory hair cells; sound induces movement of these hair cells relative to the tectorial membrane, deflects the stereocilia, and leads to fluctuations in hair cell membrane potential, transducing sound into electrical signals

Identifier: MP:0003149
Parent terms: is a abnormal scala media morphology
Child terms with annotated genes: detached tectorial membrane (8); enlarged tectorial membrane (8); abnormal Kimura membrane morphology (1); abnormal tectorial membrane marginal band morphology (2); abnormal tectorial membrane covernet morphology (1); abnormal tectorial membrane striated-sheet matrix morphology (7)

Genes whose perturbation gives this phenotype (28):
- Apoe (apolipoprotein E): Apoe<tm1Unc>/Apoe<tm1Unc> PMID:16051453
- Cachd1 (cache domain containing 1): Cachd1<em1Kjn>/Cachd1<em1Kjn> PMID:34388681
- Col11a2 (collagen, type XI, alpha 2): Col11a2<tm1Mne>/Col11a2<tm1Mne> PMID:10581026
- Col9a1 (collagen, type IX, alpha 1): Col9a1<tm1Jae>/Col9a1<tm1Jae> PMID:15802199
- Duox2 (dual oxidase 2): Duox2<thyd>/Duox2<thyd> PMID:17440044
- Espn (espin): Espn<je>/Espn<je> PMID:6871029
- Grxcr1 (glutaredoxin, cysteine rich 1): Grxcr1<pi>/Grxcr1<pi> PMID:13336002
- hml: hml/hml PMID:21179397
- Hpn (hepsin): Hpn<tm1Qwu>/Hpn<tm1Qwu> PMID:17620368
- Igf1 (insulin-like growth factor 1): Igf1<tm1Arge>/Igf1<tm1Arge> PMID:11567053
- Kcne1 (potassium voltage-gated channel, Isk-related subfamily, member 1): Kcne1<pkr>/Kcne1<pkr> PMID:11003695
- Kcnj10 (potassium inwardly-rectifying channel, subfamily J, member 10): Kcnj10<tm1Lst>/Kcnj10<tm1Lst> PMID:12618319
- Kcnq1 (potassium voltage-gated channel, subfamily Q, member 1): Kcnq1<tm1Apf>/Kcnq1<tm1Apf> PMID:15891643
- Kit (Kit proto-oncogene receptor tyrosine kinase): Kit<W-v>/Kit<W-v> PMID:5473311
- Myo15a (myosin XVA): Myo15a<sh2>/Myo15a<sh2>
- Oc90 (otoconin 90): Oc90<tm1Ywl>/Oc90<tm1Ywl> PMID:17300776
- Otoa (otoancorin): Otoa<tm1Gpr>/Otoa<tm1Gpr> PMID:23129639
- Otog (otogelin): Otog<tm1Prs>/Otog<tm1Prs> PMID:10655058
- Pou1f1 (POU domain, class 1, transcription factor 1): Pou1f1<dw>/Pou1f1<dw> PMID:19176829
- S1pr2 (sphingosine-1-phosphate receptor 2): S1pr2<tm1Ajml>/S1pr2<tm1Ajml> PMID:16945494
- Slc12a2 (solute carrier family 12, member 2): Slc12a2<tm1Ges>/Slc12a2<tm1Ges> PMID:10480906; Slc12a2<tm2Bhk>/Slc12a2<tm2Bhk> PMID:11377879
- Slc26a4 (solute carrier family 26, member 4): Slc26a4<pdsm>/Slc26a4<pdsm>; Slc26a4<loop>/Slc26a4<loop> PMID:24760582
- Tecta (tectorin alpha): Tecta<tm1Gpr>/Tecta<tm1Gpr> PMID:11087000; Tecta<tm2Gpr>/Tecta<+> PMID:15995703; Tecta<tm1.1Ogha>/Tecta<tm1.1Ogha> PMID:20142329; 7 more
- Tectb (tectorin beta): Tectb<tm1Gpr>/Tectb<tm1Gpr> PMID:17220887
- Thrb (thyroid hormone receptor beta): Thrb<tm4Few>/Thrb<tm4Few> PMID:12925699; Thrb<tm1.1Syc>/Thrb<tm1.1Syc> PMID:12382103
- Tmc1 (transmembrane channel-like gene family 1): Tmc1<dn>/Tmc1<dn>
- Tpo (thyroid peroxidase): Tpo<tee>/Tpo<tee> PMID:24297261; Tpo<tee-2J>/Tpo<tee-2J> PMID:24297261
- Tshr (thyroid stimulating hormone receptor): Tshr<hyt>/Tshr<hyt> PMID:10575115

Further genes annotated to more specific terms (6):
- Ceacam16 (CEA cell adhesion molecule 16)
- Mcoln3 (mucolipin 3)
- Gy (gyro deletion region)
- Myo6 (myosin VI)
- Pax8 (paired box 8)
- Tmie (transmembrane inner ear)
